# Ppd7 neuroblast

Organism: Drosophila melanogaster
Source: Alliance of Genome Resources curated wild-type expression

Neuroblast 7 of the dorsal posterior protocerebrum.

Genes expressed here (1):
- tll (tailless): (embryonic stage 11, in situ reporter) PMID:12835380

Identifier: FBbt:00005933
Parent terms: is a dorsal posterior protocerebral neuroblast
